GO term: response to external biotic stimulus
Species: Sus scrofa
Database: Gene Ontology annotations
Description: Any process that results in a change in state or activity of a cell or an organism (in terms of movement, secretion, enzyme production, gene expression, etc.) as a result of an external biotic stimulus, an external stimulus caused by, or produced by living things.
Identifier: GO:0043207
Parent terms: is a response to external stimulus; is a response to biotic stimulus
Child terms with annotated genes: response to molecule of bacterial origin (130); response to molecule of fungal origin (3); response to other organism (701); detection of external biotic stimulus (9)
Aspect: biological process
Further genes annotated only to more specific terms: 701
Evidence codes: IEA electronic annotation; ISS sequence or structural similarity

Genes annotated directly (2):
- OXT (oxytocin/neurophysin I prepropeptide): involved in, ISS
- GRP (gastrin releasing peptide): involved in, IEA
